# P-body

Organism: Rattus norvegicus
Source: Gene Ontology annotations
Aspect: cellular component
Evidence codes: IBA biological aspect of ancestor; IDA direct assay; IEA electronic annotation; ISO sequence orthology; ISS sequence or structural similarity

A focus in the cytoplasm where mRNAs may become inactivated by decapping or some other mechanism. Protein and RNA localized to these foci are involved in mRNA degradation, nonsense-mediated mRNA decay (NMD), translational repression, and RNA-mediated gene silencing.

Genes annotated directly (7):
- Xrn1 (5'-3' exoribonuclease 1): located in, IDA PMID:22590546; ISO
- Edc3 (enhancer of mRNA decapping 3): is active in, IBA | located in, IEA
- Tnrc6a (trinucleotide repeat containing adaptor 6A): is active in, IBA; ISO | located in, IEA; ISO
- Caprin1 (cell cycle associated protein 1): located in, IDA PMID:20516077
- Pan3 (poly(A) specific ribonuclease subunit PAN3): is active in, ISO | located in, IEA; ISO
- Kif5a (kinesin family member 5A): located in, IDA PMID:23487039
- Apobec3 (apolipoprotein B mRNA editing enzyme catalytic subunit 3): is active in, IBA | located in, ISO

Genes annotated directly: is active in, IBA (9):
- Lsm6 (LSM6 homolog, U6 small nuclear RNA and mRNA degradation associated)
- Tnrc6b (trinucleotide repeat containing adaptor 6B)
- Cnot2 (CCR4-NOT transcription complex, subunit 2)
- Dcps (decapping enzyme, scavenger)
- Tnrc6c (trinucleotide repeat containing adaptor 6C)
- Lsm6l1 (LSM6 homolog, U6 small nuclear RNA and mRNA degradation associated like 1)
- Lsm3 (LSM3 homolog, U6 small nuclear RNA and mRNA degradation associated)
- Aicda (activation-induced cytidine deaminase)
- Samd4a (sterile alpha motif domain containing 4A)

Genes annotated directly: is active in, IBA | located in, IEA; ISO (12):
- Ajuba (ajuba LIM protein)
- Cnot1 (CCR4-NOT transcription complex, subunit 1)
- Cnot3 (CCR4-NOT transcription complex, subunit 3)
- Dcp1a (decapping mRNA 1A)
- Dcp1b (decapping mRNA 1B)
- Ddx6 (DEAD-box helicase 6)
- Dis3l2 (DIS3-like 3'-5' exoribonuclease 2)
- Edc4 (enhancer of mRNA decapping 4)
- Limd1 (LIM domain containing 1)
- Pan2 (poly(A) specific ribonuclease subunit PAN2)
- Patl2 (PAT1 homolog 2)
- Wtip (WT1 interacting protein)

Genes annotated directly: located in, IEA; ISO (24):
- Igf2bp3 (insulin-like growth factor 2 mRNA binding protein 3)
- Ybx1 (Y box binding protein 1)
- Noct (nocturnin)
- Pum1 (pumilio RNA-binding family member 1)
- Eif4enif1 (eukaryotic translation initiation factor 4E nuclear import factor 1)
- Fam184a (family with sequence similarity 184, member A)
- Lin28a (lin-28 RNA binding posttranscriptional regulator A)
- Igf2bp2 (insulin-like growth factor 2 mRNA binding protein 2)
- Lsm1 (LSM1 homolog, mRNA degradation associated)
- Ythdf1 (YTH N6-methyladenosine RNA binding protein F1)
- Rc3h1 (ring finger and CCCH-type domains 1)
- Dcp2 (decapping mRNA 2)
- Ago2 (argonaute RISC catalytic component 2)
- Mex3a (mex-3 RNA binding family member A)
- Ptbp1 (polypyrimidine tract binding protein 1)
- Ago1 (argonaute RISC component 1)
- Ago4 (argonaute RISC component 4)
- Ythdf2 (YTH N6-methyladenosine RNA binding protein F2)
- Lsm14a (LSM14A mRNA processing body assembly factor)
- Zc3h12d (zinc finger CCCH type containing 12D)
- Eif4e2 (eukaryotic translation initiation factor 4E family member 2)
- Mex3b (mex-3 RNA binding family member B)
- Mov10 (Mov10 RNA helicase)
- Ythdf3 (YTH N6-methyladenosine RNA binding protein F3)

Genes annotated directly: located in, IEA (12):
Elavl1, Rbpms, Cpeb1, Eif4e1b, Zfp36l2, Carhsp1, Hax1, Trim21, Zfp36l3, Ago3, Rc3h2, Csde1

Genes annotated directly: located in, ISO (6):
- Cnot7 (CCR4-NOT transcription complex, subunit 7)
- Garre1 (granule associated Rac and RHOG effector 1)
- Mir23a (microRNA 23a)
- Nanos2 (nanos C2HC-type zinc finger 2)
- Nanos3 (nanos C2HC-type zinc finger 3)
- Syne1 (spectrin repeat containing nuclear envelope protein 1)

Genes annotated directly: is active in, IBA | located in, ISS; IEA; ISO (4):
- Cnot9 (CCR4-NOT transcription complex subunit 9)
- Patl1 (PAT1 homolog 1, processing body mRNA decay factor)
- Pnrc2 (proline-rich nuclear receptor coactivator 2)
- Trim71 (tripartite motif containing 71)

Genes annotated directly: located in, ISS; IEA; ISO (8):
C9orf72 Eif4e Igf2bp1 Psma4 Shfl Zc3h12a Zfp36 Zfp36l1

Genes annotated directly: located in, ISS; ISO (4):
- Psma2 (proteasome 20S subunit alpha 2)
- Psma6 (proteasome 20S subunit alpha 6)
- Psmc2 (proteasome 26S subunit, ATPase 2)
- Psmc3 (proteasome 26S subunit, ATPase 3)

Identifier: GO:0000932
Synonyms: cytoplasmic mRNA processing body; P body
Parent terms: is a cytoplasmic ribonucleoprotein granule
